amniotic constriction ring
Homo sapiens, Harmonizome dataset HPO Gene-Disease Associations

Annular constrictions around the digits, limbs, or trunk, occurring congenitally (sometimes causing intrauterine autoamputation) and also associated with a wide variety of disorders. Constrictive amniotic bands are the result of primary amniotic rupture, which can lead to entanglement of fetal tissue (especially limbs) in fibrous amniotic strands. (Human Phenotype Ontology, HP_0009775)

Link: http://compbio.charite.de/hpoweb/showterm?id=HP:0009775
Set type: phenotype
Association: gene-phenotype associations by mapping disease genes to disease phenotypes
Measurement: association by data aggregation

Genes (9):
CHRNA1, CHRND, CHRNG, FERMT1, GJB2, GLE1, NSDHL, POMP, RAPSN
